Organism: Nakaseomyces glabratus CBS 138
Source: Candida Genome Database phenotype annotations

Genes whose perturbation gives this phenotype (1):
- MED16: null, haploid, classical genetics PMID:34302701

Phenotype: resistance to chemicals: decreased (malic acid)
Parent terms: is a resistance to chemicals: decreased
